carbohydrate metabolic process
Gallus gallus, Gene Ontology annotations

The chemical reactions and pathways involving carbohydrates, any of a group of organic compounds based of the general formula Cx(H2O)y.

Identifier: GO:0005975
Synonyms: carbohydrate metabolism
Parent terms: is a primary metabolic process
Child terms with annotated genes: polysaccharide metabolic process (29); monosaccharide metabolic process (72); hexitol metabolic process (1); glycerol metabolic process (12); oligosaccharide metabolic process (26); carbohydrate biosynthetic process (57); carbohydrate catabolic process (58); carbohydrate phosphorylation (7)
Aspect: biological process
Evidence codes: IBA biological aspect of ancestor; IDA direct assay; IEA electronic annotation; ISS sequence or structural similarity

Genes annotated directly (5):
- AMY1A (amylase, alpha 1A; hepatic): involved in, IEA; IBA
- AMY2A (amylase, alpha 2A (pancreatic)): involved in, IEA; IBA
- CS (citrate synthase): involved in, IBA; IEA; ISS
- PGGHG (protein-glucosylgalactosylhydroxylysine glucosidase): involved in, IDA PMID:26682924; IEA; IBA
- PGM5 (phosphoglucomutase 5): involved in, IEA; IBA

Genes annotated directly: involved in, IEA (109):
HKDC1, HYAL6, SI, PGM2, GLB1L2, GK2, B4GALT6, GPD1L, CHID1, EDEM2, EDEM3, PHKA2, HYAL2, CHST7, AGL, HEXB, MGAM, MAN2B2, MAN1A1, MAN1B1, CHST2, A0A8V0Y7T2, CHIA, IDNK, XYLB,
KL, GBE1, LANCL1, B4GALT4, CHIA-M31, GLB1, GPD1L2, KLB, FGGY, RPEL1, HYAL1, B4GALTL, GK5, MAN1A2, SPAM1, B4GALT5, GAA2, GLA, GPD1, GCK, B4GALT2, SIIL, SPATA20, B4GALT7, ADPGK,
FUCA1, LCT, MYORG, GBGT1, HEXA, LANCL2, NAGA, MANBA, LOC427595, GNPDA2, CHST3, GLB1L, MAN2C1, GFPT2, FBP1, PGLS, A0A8V0X329, GBA2, IDUA, HK3, GUSB, HEXDCL, PYGL, GANC, PYGB,
HEXDC, HK2, PHKA1, SLC3A1, GAA, MOGS, FUCA2, B4GALT1, H6PD, MAN2A2, YDJC, CTBS, HK1, PGM3, PGM1, MAN2A1, MYORGL, FBP2, PHKB, TALDO1, B4GALT3, GALM, PARG, CASD1, HYAL3,
GALK2, MAN1C1, MPI, CHST1, EDEM1, GFPT1, PGM2L1, SHPK, GNPDA1

Genes annotated directly: involved in, IBA (4):
B3GAT1L, B3GAT3, B3GAT1, A0A1D5P9Q8

Further genes annotated to more specific terms (122):
A0A8V0WZD0, A0A8V0YCD9, A0A8V0Z095, ALDOA, ALDOB, ALDOC, ANGPTL3, ATG2A, ATG3, B3GALNT1, B3GALT1, BPGM, BRAT1, CHST10, CHST12, CHST13, CHST14, CHST15, CHST8, CHST9, COQ2, COQ3, DCXR, DHDH, ENO1,
ENO2, ENO3, ENO4, EPM2A, EXT1, FBN1, FBN2, FPGT, FUK, FUT4, G6PC, G6PC2, G6PC3, GABARAPL1, GALE, GALK1, GALT, GAPDH, GDE1, GDPD2, GDPD4, GDPD5, GINS4, GNPTAB, GNPTG,
GOT1, GPCPD1, GPI, GSTO2, GYG1, GYG2, GYS2, HAGH, HAS2, HAS3, KCNJ11, KCNQ1, KHK, LOC101747844, LOC107051217, LOC770996, LRP5, MDH1, MDH2, MGAT2, NANS, NEU2, NEU3, NEU4, NHLRC1,
NR1D1, NUDT5, OMA1, OTOG, OTOGL, PCK1, PCK2, PFKFB2, PFKL, PFKM, PFKP, PGAM1, PGK2, PGP, PHKG1, PKLR, PMM1, PMM2, POMK, PPARGC1A, PPP1R3C, PRKAG2, RB1CC1, RBKS, RBP4,
RGN, RPIA, SLC37A4, SORD, ST3GAL2, ST3GAL4, ST6GAL2, ST6GALNAC1, ST6GALNAC4, ST6GALNAC5, ST6GALNAC6, ST8SIA1, ST8SIA3, ST8SIA3L, ST8SIA6, STBD1, TKFC, TPI1, UGP2, UXS1, WDR45B, WIPI2
